Organism: Homo sapiens
Source: Probes & Drugs

Targets (13):
- CYP2C19 (cytochrome P450 family 2 subfamily C member 19): biochemical pActivity 6.7
- ALDH1A1 (aldehyde dehydrogenase 1 family member A1): biochemical pActivity 4.4
- KCNQ3 (potassium voltage-gated channel subfamily Q member 3): inhibitor, modulator; biochemical pActivity 5.4
- KCNQ2 (potassium voltage-gated channel subfamily Q member 2): inhibitor; biochemical pActivity 5.3
- KCNQ4 (potassium voltage-gated channel subfamily Q member 4): inhibitor; biochemical pActivity 4.9
- KCNQ1 (potassium voltage-gated channel subfamily Q member 1): inhibitor; biochemical pActivity 4.4
- CYP3A4 (cytochrome P450 family 3 subfamily A member 4): biochemical pActivity 6.3
- MAPK1 (mitogen-activated protein kinase 1): biochemical pActivity 5.2
- CYP2C9 (cytochrome P450 family 2 subfamily C member 9): biochemical pActivity 5.1
- KCNQ5 (potassium voltage-gated channel subfamily Q member 5): inhibitor; biochemical pActivity 4.8
- THPO (thrombopoietin): biochemical pActivity 6.0
- CYP2D6 (cytochrome P450 family 2 subfamily D member 6 (gene/pseudogene)): biochemical pActivity 5.1
- CYP1A2 (cytochrome P450 family 1 subfamily A member 2): biochemical pActivity 4.5

Compound: LINOPIRDINE
